Organism: Schizosaccharomyces pombe
Source: Gene Ontology annotations
Aspect: biological process
Evidence codes: IBA biological aspect of ancestor; IDA direct assay

Genes annotated directly (2):
- wis1 (mitogen-activated protein kinase kinase Wis1): involved in, IBA
- pkd2 (plasma membrane TRP-like calcium ion channel Pkd2): involved in, IDA PMID:36200871

GO term: cellular hyperosmotic response
Any process that results in a change in state or activity of a cell (in terms of movement, secretion, enzyme production, gene expression, etc.) as a result of detection of, or exposure to, a hyperosmotic environment, i.e. an environment with a higher concentration of solutes than the organism or cell.
Identifier: GO:0071474
Synonyms: cellular HOG response; cellular hypertonic response; cellular response to hypertonicity
Parent terms: is a hyperosmotic response; is a cellular response to osmotic stress
